CSTA (Homo sapiens): relations recorded in curated interaction databases

CSTA interacts with AIMP2 (BioGRID) [PMID 35546148]; ALDH3A1 (BioGRID) [PMID 31436131]; ANXA2 (BioGRID) [PMID 24981860]; APTX (BioGRID) [PMID 33961781]; ARG1 (BioGRID) [PMID 24981860]; ARHGAP20 (BioGRID) [PMID 32203420]; ARHGAP4 (IntAct/BioGRID) [PMID 32203420]; ARHGEF39 (IntAct/BioGRID) [PMID 32203420]; ASF1A (IntAct/BioGRID) [PMID 24981860]; ASF1B (IntAct/BioGRID) [PMID 24981860]; BAZ2A (IntAct/BioGRID) [PMID 24981860]; BIRC3 (BioGRID) [PMID 30948266]; CABIN1 (BioGRID) [PMID 24981860]; CALML5 (BioGRID) [PMID 24981860]; CCR1 (BioGRID) [PMID 33961781]; CD274 (BioGRID) [PMID 32941674]; CD81 (IntAct) [PMID 26212323]; CDAN1 (BioGRID) [PMID 24981860]; CDIN1 (BioGRID) [PMID 24981860]; CDK2 (BioGRID) [PMID 21319273]; CEP192 (IntAct) [PMID 35709258]; CEP57 (BioGRID) [PMID 23443559]; CFTR (IntAct/BioGRID) [PMID 26618866, 36012204]; CLEC14A (BioGRID) [PMID 23979707]; COX7A2 (BioGRID) [PMID 35831314].
CSTA interacts with CSTB (IntAct) [PMID 11152132]; CTSB (IntAct/BioGRID/HPRD) [PMID 9585570, 10353845, 14503883, 20860624, 33961781]; CTSC (BioGRID) [PMID 33961781]; CTSF (BioGRID) [PMID 33961781]; CTSH (BIND/BioGRID/HPRD) [PMID 12581647, 33961781]; CTSL (BioGRID/HPRD) [PMID 9585570, 12921779, 33961781]; CTSO (BioGRID) [PMID 33961781]; CTSV (BioGRID) [PMID 33961781]; CUL2 (IntAct/BioGRID) [PMID 21145461, 24981860]; CUL4B (IntAct/BioGRID) [PMID 21145461]; CYLD (BioGRID) [PMID 27591049]; DCD (BioGRID) [PMID 24981860]; DDX24 (BioGRID) [PMID 35864588]; DDX39B (BioGRID) [PMID 32989256]; DMWD (IntAct) [PMID 32814053]; DSG1 (BioGRID) [PMID 24981860]; DSP (BioGRID) [PMID 8999895, 24981860]; EGFR (IntAct/BioGRID) [PMID 24189400]; EHMT2 (IntAct/BioGRID) [PMID 27705803]; ELOB (BioGRID) [PMID 24981860]; ELOC (BioGRID) [PMID 24981860]; EPAS1 (IntAct/BioGRID) [PMID 24981860]; EVPL (HPRD) [PMID 8999895]; FABP5 (BioGRID) [PMID 24981860]; FANCD2 (BioGRID) [PMID 31180492].
CSTA interacts with FGD2 (BioGRID) [PMID 32203420]; FOXR1 (IntAct/BioGRID) [PMID 25609649]; GABARAPL2 (IntAct) [PMID 20562859]; GRN (IntAct) [PMID 32814053]; HAT1 (IntAct/BioGRID) [PMID 24981860]; HDAC2 (BioGRID) [PMID 30737378]; HDLBP (BioGRID) [PMID 36244648]; HERC2 (BioGRID) [PMID 25476789]; HIRA (BioGRID) [PMID 24981860]; HR (IntAct/BioGRID) [PMID 24981860]; HRNR (BioGRID) [PMID 33961781]; HSPB1 (IntAct) [PMID 32814053]; IFI16 (BioGRID) [PMID 31665637]; IVL (BioGRID) [PMID 8999895]; JUP (BioGRID) [PMID 24981860]; KDM3B (IntAct/BioGRID) [PMID 24981860]; KDM4A (IntAct/BioGRID) [PMID 24981860]; KDM4C (IntAct/BioGRID) [PMID 24981860]; KISS1R (IntAct) [PMID 18772143]; KPRP (BioGRID) [PMID 24981860]; KRT1 (BioGRID) [PMID 8999895]; LARP7 (BioGRID) [PMID 26725010]; LGMN (IntAct) [PMID 25630877]; LORICRIN (BioGRID) [PMID 8999895]; LOXL2 (BioGRID) [PMID 31409639].
CSTA interacts with MAP1LC3B (IntAct/BioGRID) [PMID 20562859, 33545068]; MCM2 (BioGRID) [PMID 25963833]; METTL23 (BioGRID) [PMID 23349634]; METTL3 (IntAct/BioGRID) [PMID 29507755]; MOB1A (IntAct/BioGRID) [PMID 24981860]; MSMB (BioGRID) [PMID 24981860]; MYC (BioGRID) [PMID 29467282]; NASP (IntAct/BioGRID) [PMID 24981860]; NFX1 (BioGRID) [PMID 31059266]; NLRP7 (BioGRID) [PMID 33838681]; NUDT3 (BioGRID) [PMID 33961781]; OASL (IntAct/BioGRID) [PMID 30833792]; ODF2 (IntAct) [PMID 35709258]; OGT (IntAct/BioGRID) [PMID 27705803]; PARP8 (IntAct/BioGRID) [PMID 24981860]; PHF8 (BioGRID) [PMID 33961781]; PHGDH (BioGRID) [PMID 36147463]; PI3 (BioGRID) [PMID 8999895]; PIGT (BioGRID) [PMID 33961781]; PINK1 (BioGRID) [PMID 31300519]; PIWIL4 (IntAct/BioGRID) [PMID 24981860]; PLEKHG4B (IntAct/BioGRID) [PMID 32203420]; PML (BioGRID) [PMID 34795231]; POC5 (IntAct) [PMID 30845169]; PRMT3 (IntAct/BioGRID) [PMID 24981860].
CSTA interacts with PRNP (BioGRID) [PMID 36543142]; PTN (IntAct/HPRD) [PMID 16169070]; RAD21 (BioGRID) [PMID 22145905]; RAD51 (IntAct/BioGRID) [PMID 24981860]; RAF1 (BioGRID) [PMID 36244648]; RASSF10 (IntAct/BioGRID) [PMID 24366813]; RASSF9 (IntAct/BioGRID) [PMID 24366813]; RCCD1 (IntAct/BioGRID) [PMID 24981860]; RNF11 (IntAct) [PMID 32814053]; RNF8 (BioGRID) [PMID 35831895]; RNLS (IntAct) [PMID 30456273]; RTCA (BioGRID) [PMID 33961781]; S100A8 (BioGRID) [PMID 24981860]; S100A9 (BioGRID) [PMID 24981860]; SCML2 (IntAct/BioGRID) [PMID 24981860]; SENP7 (IntAct/BioGRID) [PMID 27705803]; SERPINB12 (BioGRID) [PMID 24981860]; SLC26A4-AS1 (BioGRID) [PMID 32939012]; SPECC1L (BioGRID) [PMID 33961781]; SPRED1 (IntAct) [PMID 32814053]; ST7 (BioGRID) [PMID 33961781]; TCF3 (BioGRID) [PMID 22354994]; TCTN3 (BioGRID) [PMID 26186194]; TGFBRAP1 (BioGRID) [PMID 33961781]; TLK2 (BioGRID) [PMID 24981860].
CSTA interacts with TNIP1 (BioGRID) [PMID 36898370]; TNIP2 (BioGRID) [PMID 27609421]; TP53 (BioGRID) [PMID 32807901]; TUBA1B (BioGRID) [PMID 24981860]; UBE2O (BioGRID) [PMID 36273042]; UBN1 (BioGRID) [PMID 24981860]; UBN2 (BioGRID) [PMID 24981860]; UCHL5 (BioGRID) [PMID 21800051]; USP53 (IntAct/BioGRID) [PMID 19615732]; VHL (BioGRID) [PMID 24981860]; VIRMA (BioGRID) [PMID 29507755]; VPS11 (BioGRID) [PMID 33961781]; WFS1 (IntAct) [PMID 32814053]; WTAP (IntAct/BioGRID) [PMID 29507755]; ZDHHC17 (IntAct/BioGRID) [PMID 24705354]; ZIC1 (IntAct/BioGRID) [PMID 28514442, 33961781]; ZNF518A (IntAct/BioGRID) [PMID 27705803]; ZNF598 (BioGRID) [PMID 28685749]; ZUP1 (BioGRID) [PMID 29563501].
CSTA is in a complex with CTSB (IntAct) [PMID 14681455].